rDNA heterochromatin formation
Nakaseomyces glabratus CBS 138, Gene Ontology annotations

The formation of heterochromatin at ribosomal DNA, characterized by the modified histone H3K9me3.

Identifier: GO:0000183
Synonyms: rDNA heterochromatin assembly
Parent terms: is a facultative heterochromatin formation; part of nucleolar chromatin organization
Aspect: biological process
Evidence codes: IEA electronic annotation

Genes annotated directly (1):
- HDA1 (histone deacetylase HDA1): acts upstream of or within, IEA
